Gene set: FTO
Species: Homo sapiens
Database: Enrichr library BioPlex 2017
Set type: proteins that physically interact with the named protein or belong to its complex
Resource: http://bioplex.hms.harvard.edu/

Genes (12):
ALX3, DIRAS2, FGB, FSD1, GPX7, MPZL1, NFYA, OR5F1, SDC1, TYW3, ZMAT3, ZNF232
